Organism: Homo sapiens
Source: ChEA3, ARCHS4 co-expression library
Content: the 300 genes whose expression follows the factor's most closely across public RNA-seq samples

Co-expressed genes (300):
POMGNT1, SEMA7A, TAB1, FCER2, PIK3R6, AICDA, ANKRD33B, ZBTB32, GPR55, MKNK2, IRF4, ZNF875, ANXA6, CD22, TNFRSF8, GPR15, EBI3, ADGRA2, RFTN1, HMX3, IKZF2, FNBP1, IL21R, PDGFRB, TNFRSF13B,
CIITA, COL6A2, IER5, EMILIN1, CD80, CD248, TRAF1, COL6A1, NIFK, C20orf204, NFKB2, STK10, AHRR, ABI3, TNFSF9, MXRA8, NFKBIE, CD70, ASB2, MYO1C, NFATC4, EFEMP2, CD40, MYO9B, KANK2,
RPS12P18, BLK, COL1A1, TRAF3, EHD2, PPP1R16B, LY75, CD79A, BCL2, CCL22, MRC2, TRAF4, PALM2AKAP2, TNFRSF14, TFEB, MRGPRF, CHPF2, CARM1, VEGFB, IRF5, MYO1G, FBLN2, ANO9, ZNF142, CLEC17A,
PAX5, PCOLCE, CAVIN1, TNIP1, MMP2, FBRS, PTK2B, COL6A3, ANGPTL6, COL16A1, TYK2, RAPGEF1, SLAMF1, ADAM33, TLN1, DUSP5, SLC12A4, KLF13, ZC3H12C, TWIST2, MYH9, SRF, MYL9, LOXL1, PML,
VASN, PPAN-P2RY11, COL5A1, MOB3A, TNS2, RCN3, ZNF469, OLFML2A, SH3PXD2A, LTBP2, LENG8, PODN, SMTN, HLA-DQB1, BHLHE40, EVC, MEF2D, SCARF2, ZMIZ2, FBN1, NBL1, RAB35, DUSP4, EHD1, NID1,
SSC5D, LAMA4, PXDN, TACC1, HSPB6, SERPINH1, DDR2, MBD2, HLA-DQA1, LRP1, LAMB2, ARHGEF17, SZRD1, KDM4B, TNFRSF17, NEK6, ISLR, PPP1R9B, MGLL, MDFIC, CREB3L1, H6PD, EVA1B, FMNL3, TIMP2,
ZMAT3, TBC1D2B, ICOSLG, TBC1D27P, STAT6, ZC3H7B, MSC, COL1A2, ST3GAL2, FBXO6, KSR1, GAS6, ACVRL1, NCOR2, TGFB1I1, EHD4, SAMD10, COL12A1, SYDE1, TRIM8, KIF1C, COL4A2, LTBP4, NFIC, CR2,
CHMP4B, POU2AF1, ZNF318, TAOK2, COL15A1, UBALD2, BRD2, SYMPK, SYNPO, PPP1R12C, CYTH1, ENG, ARHGDIA, SMG6, C1R, PIP5K1C, ANGPTL2, AEBP1, BDKRB2, LOXL2, SORBS3, PRRX1, GADD45B, CD19, HEG1,
TRAM2, CD81, TAGLN, HLA-DRB1, TMEM259, NFE2L1, CTBP1, BAX, EHBP1L1, CYBRD1, WDR1, TNS1, SCYL3, CARMIL2, MMP14, DOT1L, FSTL1, KMT2B, UPF1, LRRC69, CSK, GPR132, KDM2A, ARHGEF2, MXD4,
CIC, PPP1R18, IGFBP4, ADCY3, SEPTIN9, MYO1E, SSH1, HMX2, SWAP70, PTPN6, BGN, COL3A1, NID2, LRP10, TPM4, RPL31P3, KCTD10, PFKL, TPM2, MAP7D1, SLC25A48, TRIP10, ZNF865, STAT1, DAPK3,
THY1, JCAD, FOXF1, PNPLA2, EXT1, SLIT3, NUCB1, ABHD17A, INPPL1, AGPAT3, ARHGAP17, SDF4, SKI, MVP, ENTPD1, ZBTB38, MOGS, ABL1, SRC, FBLN5, SH3BP1, LRRC32, ANAPC2, ZNF646, BMF,
IZUMO4, REPIN1, RRAS, MAPKAPK2, FKBP10, PARVB, FSCN1, LAMC1, PIM3, OSBPL5, CDH11, CD151, FOXL1, HDAC10, SF1, UBTF, CKAP4, ATP5MC2P4, NDST1, AKAP17A, TRIOBP, PDLIM7, ADAMTS2, CCDC80, TNFRSF10B

Transcription factor: HIC1 (HIC ZBTB transcriptional repressor 1)
